Organism: Homo sapiens
Source: Enrichr library Rare Diseases AutoRIF Gene Lists
Set type: genes associated with a disease
Resource: https://amp.pharm.mssm.edu/geneshot/

Genes (107):
- ACE (angiotensin I converting enzyme)
- ACE2 (angiotensin converting enzyme 2)
- ACTC1 (actin alpha cardiac muscle 1)
- ADRB1 (adrenoceptor beta 1)
- ADRB2 (adrenoceptor beta 2)
- ALMS1 (ALMS1 centrosome and basal body associated protein)
- ANG (angiogenin)
- ANKRD1 (ankyrin repeat domain 1)
- APCS (amyloid P component, serum)
- ATP2A2 (ATPase sarcoplasmic/endoplasmic reticulum Ca2+ transporting 2)
- BAD (BCL2 associated agonist of cell death)
- BAG3 (BAG cochaperone 3)
- BAX (BCL2 associated X, apoptosis regulator)
- BCL2 (BCL2 apoptosis regulator)
- CA2 (carbonic anhydrase 2)
- CAD (carbamoyl-phosphate synthetase 2, aspartate transcarbamylase, and dihydroorotase)
- CASP3 (caspase 3)
- CASP8 (caspase 8)
- CCL2 (C-C motif chemokine ligand 2)
- CCN2 (cellular communication network factor 2)
- CD34 (CD34 molecule)
- CD4 (CD4 molecule)
- CD68 (CD68 molecule)
- COIL (coilin)
- CRP (C-reactive protein)
- CXCL12 (C-X-C motif chemokine ligand 12)
- DMD (dystrophin)
- DSC2 (desmocollin 2)
- DSG2 (desmoglein 2)
- DSP (desmoplakin)
- EGFR (epidermal growth factor receptor)
- EMB (embigin)
- ERBB2 (erb-b2 receptor tyrosine kinase 2)
- FAS (Fas cell surface death receptor)
- FH (fumarate hydratase)
- FLNC (filamin C)
- FOXP3 (forkhead box P3)
- GAN (gigaxonin)
- GATA4 (GATA binding protein 4)
- GLS (glutaminase)
- HGF (hepatocyte growth factor)
- HP (haptoglobin)
- IL10 (interleukin 10)
- IL17C (interleukin 17C)
- ILK (integrin linked kinase)
- KCNQ1 (potassium voltage-gated channel subfamily Q member 1)
- KIT (KIT proto-oncogene, receptor tyrosine kinase)
- KY (kyphoscoliosis peptidase)
- LAMP2 (lysosome associated membrane protein 2)
- LDB3 (LIM domain binding 3)
- LGALS3 (galectin 3)
- LMNA (lamin A/C)
- MAL (mal, T cell differentiation protein (MAL blood group))
- MARCO (macrophage receptor with collagenous structure)
- MMP2 (matrix metallopeptidase 2)
- MMP9 (matrix metallopeptidase 9)
- MPI (mannose phosphate isomerase)
- MSC (musculin)
- MTM1 (myotubularin 1)
- MTOR (mechanistic target of rapamycin kinase)
- MYBPC3 (myosin binding protein C3)
- MYH6 (myosin heavy chain 6)
- MYH7 (myosin heavy chain 7)
- MYL2 (myosin light chain 2)
- NAV1 (neuron navigator 1)
- NKX2-5 (NK2 homeobox 5)
- NODAL (nodal growth differentiation factor)
- NPPA (natriuretic peptide A)
- PGC (progastricsin)
- PKP2 (plakophilin 2)
- PLN (phospholamban)
- POLE (DNA polymerase epsilon, catalytic subunit)
- PPARGC1A (PPARG coactivator 1 alpha)
- PTH (parathyroid hormone)
- PTS (6-pyruvoyltetrahydropterin synthase)
- PVR (PVR cell adhesion molecule)
- RBM20 (RNA binding motif protein 20)
- REN (renin)
- RHD (Rh blood group D antigen)
- RHO (rhodopsin)
- RYR1 (ryanodine receptor 1)
- RYR2 (ryanodine receptor 2)
- RYR3 (ryanodine receptor 3)
- SCD (stearoyl-CoA desaturase)
- SCN5A (sodium voltage-gated channel alpha subunit 5)
- SGCD (sarcoglycan delta)
- SIRT1 (sirtuin 1)
- SMAD2 (SMAD family member 2)
- SOD2 (superoxide dismutase 2)
- SRF (serum response factor)
- SRI (sorcin)
- STAT3 (signal transducer and activator of transcription 3)
- TAFAZZIN (tafazzin, phospholipid-lysophospholipid transacylase)
- TCAP (titin-cap)
- TG (thyroglobulin)
- TGFB1 (transforming growth factor beta 1)
- TIMP1 (TIMP metallopeptidase inhibitor 1)
- TNC (tenascin C)
- TNF (tumor necrosis factor)
- TNNC1 (troponin C1, slow skeletal and cardiac type)
- TNNI3 (troponin I3, cardiac type)
- TNNT2 (troponin T2, cardiac type)
- TPM1 (tropomyosin 1)
- TPM3 (tropomyosin 3)
- TTN (titin)
- TTPA (alpha tocopherol transfer protein)
- VCL (vinculin)

Gene list: Dilated cardiomyopathy
